# Glucocorticoid-remediable aldosteronism

Organism: Homo sapiens
Source: Enrichr library Rare Diseases AutoRIF ARCHS4 Predictions
Set type: genes associated with a disease
Resource: https://amp.pharm.mssm.edu/geneshot/

Genes (200):
A1CF, A2M, AADAC, ABCC2, ABCC6, ABCG8, ACADVL, ACOX2, ACSM5, ACSS2, ACSS3, ADH1C, ADH6, ADIPOR2, AFM, AGFG2, AGT, AGXT, AHSG, ALB, ALDH2, ALDH3A2, ALDH4A1, AMBP, AMDHD1,
ANG, ANGPTL3, AOX1, APOA2, APOA5, APOC1, APOC2, APOC3, APOC4-APOC2, APOH, APOM, ARFGEF2, ARHGEF10L, ASGR1, ASGR2, ATP1A1, ATRN, BAG6, BCL2L2, C1orf115, C2, C2orf72, C3, C4A, C4B,
C4BPA, C4B_2, C5, C6, C7, C8A, C8B, CDC42BPB, CERS2, CES2, CFB, CFI, CHRD, CLUH, COL27A1, CP, CPB2, CREB3L3, CRYAA, CYP11A1, CYP21A2, CYP27A1, CYP2C9, CYP2J2, CYP4A11,
CYP4F12, CYP4F2, DAB2IP, DPYS, DUSP9, ENTPD5, ENTPD6, EPHX1, EPS8L2, ERBB3, F11, F2, F5, F7, FABP1, FGA, FGB, FGFR4, FGG, FGL1, FMO5, FTCD, G6PC1, GJB1, GLUD1,
GLYCTK, GPC3, GPT, GRAMD1B, H6PD, HGD, HGFAC, HLF, HNF4A, HP, HPD, HPN, HPR, HSD3B2, HYAL1, IGFBP1, INHBC, ITIH1, ITIH2, ITIH3, ITIH4, KHK, KHNYN, KNG1, LDHD,
LRP5, MAOB, MAT1A, MBL2, MINK1, MLXIPL, MOGAT2, MOGS, MST1, MST1P2, MTND4P20, MTTP, NFE2L1, NOMO1, NOP9, NR1H4, NR1I2, NR5A1, ORM1, ORM2, OTC, PAH, PC, PCK1, PCK2,
PCSK6, PCYT2, PEG3, PLG, POR, PROC, PRODH2, PTPRH, RAB17, RETSAT, RGN, RRBP1, RUSF1, SCARB1, SEC16B, SELENOP, SEMA4G, SERPINA1, SERPINA11, SERPINA4, SERPINA5, SERPINA7, SERPINC1, SERPIND1, SERPINF1,
SERPINF2, SLC17A4, SLC23A2, SLC28A1, SLC2A2, SLC38A3, SLC39A14, SLC39A5, SLC5A9, SMLR1, SNTB1, SPTBN1, SREBF2, STAR, SULT2A1, TAOK2, TF, TGFBR3, TM4SF5, TMEM63B, TMT1A, UGT2B10, UGT2B7, VTN, ZC3H7B
